microRNA set: RUSC1-AS1
Species: Homo sapiens
Database: miEAA, NPInter precursor

microRNAs (1):
- hsa-mir-6807
